microRNA set: cyclic pyranopterin monophosphate synthase activity (GO:0061799)
Species: Homo sapiens
Database: miEAA, GO Annotations indirect mature

microRNAs (1):
hsa-miR-320a-3p
